microRNA set: protein folding
Species: Homo sapiens
Database: miEAA, miRPathDB GO Biological process mature

microRNAs (17):
hsa-miR-1-3p hsa-miR-107 hsa-miR-138-5p hsa-miR-148a-3p hsa-miR-15a-5p hsa-miR-15b-5p hsa-miR-16-5p hsa-miR-195-5p hsa-miR-222-3p hsa-miR-361-5p hsa-miR-424-5p hsa-miR-495-3p hsa-miR-497-5p hsa-miR-615-3p hsa-miR-625-3p hsa-miR-6838-5p hsa-miR-92a-3p
